Transcription factor: yki (yorkie)
Species: Drosophila melanogaster
Database: TFLink, small- and large-scale evidence

Targets (511):
14-3-3zeta, 18w, 18w-RA, a, Ac76E, ACSL1, Act5C, Actbeta, AdamTS-A, Ak3, Alp12, alpha-Est10, Amun, Ank, aop, apt, apt-RB, aralar1, Arc2, Asator, ash2, Atpalpha, ATPsynbeta, Bacc, BcDNA.GH06717,
Best1, betaggt-I, bip1, bip2-RA, Blimp-1, blot, blot-RB, blot-RC, bol, bowl, brat, bru-2-RE, bru2, Btk, bun, bves, by, c11.1, C1GalTA, Cad86C, Cadps, Ccdc56, CG10365, CG10527, CG10660,
CG11049-RE, CG11076, CG11151, CG11309, CG11352-RD, CG11360, CG11537, CG11537-RA, CG11658, CG11825, CG12214-RB, CG12219, CG1227, CG12290, CG12316, CG12341, CG12730, CG12828, CG12828-RA, CG13085, CG13204, CG13252, CG13907, CG13917, CG14253,
CG14434, CG14656-RA, CG15717, CG16718-RB, CG16936-RA, CG17090-RA, CG17271, CG17544, CG17646, CG17646-RA, CG17667-RB, CG17735-RB, CG17834, CG17838-RE, CG17838-RF, CG1806, CG18547, CG1907, CG2246, CG2930, CG2993, CG30346, CG31287, CG31287-RA, CG31292-RA,
CG31522, CG31522-RD, CG3164, CG31751, CG31763-RA, CG31886, CG31997, CG31998, CG31998-RA, CG32017, CG32194, CG32264, CG32264-RB, CG32264-RE, CG32264-RF, CG32369, CG32549-RA, CG32782-RC, CG33474, CG33474-RA, CG33484-RA, CG33691-RB, CG33941, CG33947, CG34164,
CG3961, CG42327, CG42389-RG, CG4267, CG42671, CG42674, CG42709, CG43736, CG4496, CG45218, CG46385, CG4733, CG4826, CG5151, CG5273, CG5439, CG5541, CG5707, CG5757, CG5946, CG5953, CG6006, CG6126, CG6287, CG6293,
CG6656, CG7222, CG7460, CG7632, CG7841, CG7900, CG8004, CG8237, CG8419, CG9921, CG9932, CHES-1-like, CHES-1-like-RA, CHES-1-like-RB, Chro, CLIP-190, Cnb, comm2, cora, corto, cpo, CPT2, CrebA, Crk, ctrip,
CtsB, Cyp6v1, Cyp9c1, D2hgdh, dally, dap, Deaf1, Dgk, Dgp-1, Dhit, Dic1, did, Dif, disco, dnr1, Dp1, dpp, drm, Dscam1, Dsp1, dsx, Dtwd2, Dus3, dve, Dyrk2,
Dyrk3, E(spl)mdelta-HLH, E23, E2f1, E3, Eglp4, egr, eIF4E1, Eip63E, Eip74EF, Eip75B, elav, elB, Elp6, EndoU, Eph, Eph-RC, Ephrin, ey, fas, fas-RA, Fatp3, FER, Fibp, Fkbp12,
Fmr1, fng, for, foxo, fray, fru, fry, fs(1)h, ftz-f1, Fuca, fz, fz2, Gadd45, Gbs-70E, GEFmeso, gem, glob1, Glut4EF, Glyp, Gpdh1, Gpo1, Grip, gro, grp, Gsc,
GstD1, GstD9, GstD9-RA, GstE12, GstS1, Gyc76C, Herp, hh, Hipk, His2Av, HmgD, Hmt4-20, Hnf4, Hph, Hr3, Hsp27, Hsp70Ba, htl, I-2, imd, Imp, InR, IntS11, Inx2, IP3K1,
IP3K1-RA, Ip6k, Iyd, JhI-21, jim, Jupiter, jvl, kay, Kif3C, koko-RF, KP78a, KP78b, ktub, kug, l(1)G0469, l(2)37Cb, l(2)37Cd, l(3)73Ah, lace, lbe, lgs, Liprin-beta, Lk6, lola, lolal,
lz, mam, MED19, MED26, Meltrin, Men, MESR4, MESR4-RB, mfas, mfas-RG, mfas-RJ, mfas-RK, mfas-RO, MFS10, MFS14, mGluR, milt, mino, Mitf, mlt, Moe, mor, mrj, Mrp4, mRpL24,
msi, msi-RB, Msp300, MsrA, Mst36Fa, Mst36Fa-RA, mtgo, mthl5, mtSSB, mtTFB1, mu2, mura, mura-RC, myo, mys, Nadk1a, Nadk2, Naprt, ND-49, neur, noc, nrv1, Nt5b, Ntan1, nub,
numb, oc, ogre, opa, pan, PAPLA1, Pax, Pax-RF, PCB, Pde8, pdgy, Pdk1, Pdp1, Pgant35A, Pgk, Pino, PIP4K, pk, Plp, PP2A-B'-RC, PP2A-B'-RK, Ppt2, Prp16, Prps, Prx6c,
ps, ps-RK, Psc, ptc, puc, pum, Pur-alpha, Pvf1, Pvf2, px, px-RC, r2d2, Rac2, Rad23, rau, raw, Rbsn-5, Rcd2, rdog, reb, red, REPTOR, Rgk1, Rgl, rgn,
rhea, rhea-RA, Rho1, Rift, Rnf11, RnpS1, RpL18A, RpL7-like, rpr, RpS20, RpS3A, Rtnl1, Rtnl1-RD, sbb, scyl, sd, Sesn, Sfmbt, Sfp26Ad, Sfxn1-3, sgg, sgll, shep, shn, shn-RC,
shot, Shrm, sima, siz, skd, SkpA, SLC5A11, sm, smp-30, Snoo, Snoo-RD, sob, Sod3, sog, soti, Sox102F, Sox14, Spn42Da, Spn42De, spri, squ, sqz, Ssl1, Stt3A, stv,
subdued, sv, svp, Syp, Taf3, tai, tai-RA, tal-1A, tal-2A, tal-3A, tal-AA, tapas, Tdg, tei, Ten-m, Tep2, Tet, Thd1-RA, Thor, Tlk, tlk-RC, Tm1, tmod, tmod-RA, tmod-RC,
tna, tna-RB, Toll-7, Tollo, Traf4, trbl, Treh, Tret1-1, Trf2, Trx2, ttk, tutl, UbcE2H, Ubqn, Ugt302C1, unc-13, unc-13-RB, unc-13-RC, unc-5, ush, Vha100-2, Vha16-1, Vha68-2, vir-1, Vps36,
Vti1b, Wdr24, wit, wrd, wun, yin, yuri, Z600, zfh2, Zip102B, zormin
